Organism: Homo sapiens
Source: Enrichr library Rare Diseases GeneRIF Gene Lists
Set type: genes associated with a disease
Resource: https://www.ncbi.nlm.nih.gov/gene/about-generif

Genes (19):
SMN1, TRA2B, NAIP, RYR1, AR, CHCHD10, CHM, LMNA, VAPB, DYNC1H1, HSPG2, GARS1, BICD2, SETX, ASAH1, SMN2, STAT5A, SMNDC1, TBCE

Gene set: Proximal spinal muscular atrophy
